priRNA 3'-end processing
Schizosaccharomyces pombe, Gene Ontology annotations

The process of forming the mature 3' end of a priRNA molecule.

Identifier: GO:1990431
Synonyms: primal small RNA 3'-end processing; priRNA 3' end processing
Parent terms: is a regulatory ncRNA 3'-end processing
Aspect: biological process
Evidence codes: IBA biological aspect of ancestor; IMP mutant phenotype

Genes annotated directly (4):
- tri1 (CAF1 family ribonuclease): involved in, IMP PMID:24095277; IMP PMID:28541282; IBA
- cid12 (poly(A) polymerase Cid12): involved in, IMP PMID:20178743
- cid14 (TRAMP complex poly(A) polymerase subunit Cid14): involved in, IMP PMID:20178743
- ago1 (argonaute): involved in, IMP PMID:24095277
